microRNA set: eukaryotic translation initiation factor 3 complex, eIF3m (GO:0071541)
Species: Homo sapiens
Database: miEAA, GO Annotations indirect mature

microRNAs (26):
hsa-miR-155-5p, hsa-miR-106b-5p, hsa-miR-484, hsa-miR-532-3p, hsa-miR-4436b-5p, hsa-miR-1271-3p, hsa-miR-1303, hsa-miR-149-5p, hsa-miR-550a-5p, hsa-miR-92a-3p, hsa-miR-661, hsa-miR-222-3p, hsa-miR-320a-3p, hsa-miR-18a-3p, hsa-miR-191-5p, hsa-miR-16-5p, hsa-miR-193b-3p, hsa-miR-488-3p, hsa-miR-4252, hsa-miR-550a-3-5p, hsa-miR-3116, hsa-miR-92b-3p, hsa-let-7c-5p, hsa-miR-550b-2-5p, hsa-miR-6807-5p,
hsa-miR-6889-3p
